Organism: Homo sapiens
Source: Harmonizome dataset Pathway Commons Protein-Protein Interactions
Set type: interacting protein
Association: protein-protein associations from low-throughput or high-throughput protein-protein interaction data
Measurement: association by data aggregation

Genes (6):
HNF4A ONECUT1 POT1 SRF WWOX ZFTRAF1

Gene list: ALDH3A1
aldehyde dehydrogenase 3 family, member A1. Aldehyde dehydrogenases oxidize various aldehydes to the corresponding acids. They are involved in the detoxification of alcohol-derived acetaldehyde and in the metabolism of corticosteroids, biogenic amines, neurotransmitters, and lipid peroxidation. The enzyme encoded by this gene forms a cytoplasmic homodimer that preferentially oxidizes aromatic and medium-chain (6 carbons or more) saturated and unsaturated aldehyde substrates. It is thought to promote resistance to UV and 4-hydroxy-2-nonenal-induced oxidative damage in the cornea. The gene is located within the Smith-Magenis syndrome region on chromosome 17. Multiple alternatively spliced variants, encoding the same protein, have been identified. [provided by RefSeq, Sep 2008] (NCBI Entrez Gene Database, 218)
Link: http://www.ncbi.nlm.nih.gov/gene/218
